Set: sensing
Species: Homo sapiens
Database: Harmonizome dataset GeneRIF Biological Term Annotations
Set type: biological term
Association: gene-biological term associations from literature-supported statements describing functions of genes
Measurement: association by literature curation

Genes (156):
PKD2L1, P2RY2, VEGFA, MAVS, CYP24A1, SDHC, CCDC88A, FNIP1, RUSF1, ABCC8, SIRT3, NEWENTRY, CGAS, RHOH, SMAD4, KCNJ11, RAD9A, AR, FLCN, IRF3, CAV1, CYP2R1, ABCG2, RIGI, HRAS,
IFI16, SMAD3, BAX, TNFRSF1A, RXRA, IDH1, SLC9A1, VDR, TLR7, TRIB3, GNAI3, CYBB, ANO2, TLR8, ATG16L1, PKD1L3, HIF1AN, SAMHD1, CCND1, CYTH2, EPO, MYO1A, ING2, PRAME, NFKB1,
ITPR3, EIF4G1, KCNK3, TFR2, CFTR, EGFR, SCARB1, HLCS, CCAR2, STIM1, ARRB1, HFE, HIF1A, TLR2, EIF2AK2, SNCA, ARHGAP31, ARNT, FANCD2, DHX9, SDHD, HUS1, BST2, PML, CLCN5,
GNB1, SCNN1D, TRPV1, BTN3A1, CLEC9A, CASR, MIR539, MYO1C, MYO1B, TRPM8, LTB4R, CDC42, STING1, TRPC5, PON3, FOXA2, CDH13, RBP4, SLC2A1, MSH2, TLR9, MTOR, TRPV4, H2AX, KCNH2,
VHL, PARP1, NOD1, DHX36, PON1, PRKAB1, RGS5, BECN1, FRS2, ANKRD2, GAPDH, PTPA, EPAS1, GCK, PLCG1, NOD2, OS9, TLR1, PON2, RBBP8, MLXIP, TRAF3, MGMT, IKBKG, KCNMB1,
TLR6, IFIH1, MSH3, PRKACA, ZBP1, FBXL5, ADORA3, FTO, MAPK3, SMAD2, RAD1, BEST1, SQSTM1, UCP2, PKM, ATF6, MAPK1, SENP3, TLR10, SLC2A3, IL1R1, TLR3, NPC1L1, VWF, EGLN1,
TXNIP, DNM1L, SDHB, SST, SIRPA, KCNA5
